Organism: Danio rerio
Source: FishEnrichr library GO Biological Process 2018
Set type: genes annotated to a Gene Ontology biological process

Genes (20):
- ahnak (AHNAK nucleoprotein)
- brdt (bromodomain testis associated)
- esrp1 (epithelial splicing regulatory protein 1)
- esrp2 (epithelial splicing regulatory protein 2)
- hmga1a (high mobility group AT-hook 1a)
- ints11 (integrator complex subunit 11)
- ints5 (integrator complex subunit 5)
- jmjd6 (jumonji domain containing 6, arginine demethylase and lysine hydroxylase)
- mettl16 (methyltransferase 16, N6-methyladenosine)
- rbfox1 (RNA binding fox-1 homolog 1)
- rbfox1l (RNA binding fox-1 homolog 1, like)
- rbfox2 (RNA binding fox-1 homolog 2)
- rbm22 (RNA binding motif protein 22)
- rbm42 (RNA binding motif protein 42)
- si:ch211-125o16
- si:ch211-69b7
- srrm4 (serine/arginine repetitive matrix 4)
- usb1 (U6 snRNA biogenesis 1)
- usp39 (ubiquitin specific peptidase 39)
- znf326 (zinc finger protein 326)

Gene list: regulation of RNA splicing (GO:0043484)
